# Immunoglobulin Deficiency, Late-Onset

Organism: Homo sapiens
Source: DisGeNET, curated associations
Class: Disease or Syndrome

Associated genes (11):
- CD19 (CD19 molecule): score 0.30; CTD; 1 papers
- MS4A1 (membrane spanning 4-domains A1): score 0.30; CTD; 0 papers
- CD81 (CD81 molecule): score 0.30; CTD; 0 papers
- CR2 (complement C3d receptor 2): score 0.30; CTD; 0 papers
- NFKB1 (nuclear factor kappa B subunit 1): score 0.30; CTD; 0 papers
- NFKB2 (nuclear factor kappa B subunit 2): score 0.30; CTD; 0 papers
- IKZF1 (IKAROS family zinc finger 1): score 0.30; CTD; 0 papers
- TNFRSF13B (TNF receptor superfamily member 13B): score 0.30; CTD; 0 papers
- ICOS (inducible T cell costimulator): score 0.30; CTD; 0 papers
- IL21 (interleukin 21): score 0.30; CTD; 0 papers
- TNFRSF13C (TNF receptor superfamily member 13C): score 0.30; CTD; 0 papers

UMLS: C2936665
